abnormal adrenal medulla morphology
Mus musculus, Mouse Genome Informatics, Mammalian Phenotype annotations of single-gene genotypes

any structural anomaly of the inner portion of the adrenal gland that consists mainly of chromaffin cells which produce, store and secrete neurotransmitters such as epinephrine and norepinephrine

Identifier: MP:0008289
Synonyms: abnormal adrenal gland medulla morphology; abnormal suprarenal gland medulla morphology
Parent terms: is a abnormal adrenal gland morphology
Child terms with annotated genes: absent adrenal medulla (2); enlarged adrenal medulla (2); abnormal adrenal chromaffin cell morphology (10)

Genes whose perturbation gives this phenotype (7):
- Adamts1 (ADAM metallopeptidase with thrombospondin type 1 motif 1): Adamts1<tm1Hku>/Adamts1<tm1Hku> PMID:10811842
- Apoe (apolipoprotein E): Apoe<tm1Unc>/Apoe<tm1Unc> PMID:10684907
- Crhr1 (corticotropin releasing hormone receptor 1): Crhr1<tm1Wrst>/Crhr1<tm1Wrst> PMID:9620773
- Egln3 (egl-9 family hypoxia-inducible factor 3): Egln3<tm1Pjr>/Egln3<tm1Pjr> PMID:18332118
- Ret (ret proto-oncogene): Ret<tm2.1Cos>/Ret<tm2.1Cos> PMID:10675330
- Sox10 (SRY (sex determining region Y)-box 10): Sox10<tm6(Sox100B)Weg>/Sox10<tm6(Sox100B)Weg> PMID:20144603
- Vgf (VGF nerve growth factor inducible): Vgf<tm1Vlcg>/Vgf<tm1Vlcg> PMID:24497580; Vgf<tm1Vlcg>/Vgf<+> PMID:24497580

Further genes annotated to more specific terms (10):
- Cyp11a1 (cytochrome P450, family 11, subfamily a, polypeptide 1)
- Vamp2 (vesicle-associated membrane protein 2)
- Stx1b (syntaxin 1B)
- Lepr (leptin receptor)
- Cdkn1b (cyclin dependent kinase inhibitor 1B)
- Vav2 (vav guanine nucleotide exchange factor 2)
- Nr3c1 (nuclear receptor subfamily 3, group C, member 1)
- Slc23a2 (solute carrier family 23 (nucleobase transporters), member 2)
- Chgb (chromogranin B)
- Erbb3 (erb-b2 receptor tyrosine kinase 3)
